GO term: 5-phosphoribose 1-diphosphate biosynthetic process
Species: Homo sapiens
Database: Gene Ontology annotations
Description: The chemical reactions and pathways resulting in the formation of 5-phosphoribose 1-diphosphate, also known as 5-phosphoribosyl-1-pyrophosphate.
Identifier: GO:0006015
Synonyms: 5-phosphoribose 1-diphosphate anabolism; 5-phosphoribose 1-diphosphate biosynthesis; 5-phosphoribose 1-diphosphate formation; 5-phosphoribose 1-diphosphate synthesis; 5-phosphoribosyl-1-pyrophosphate biosynthesis; 5-phosphoribosyl-1-pyrophosphate biosynthetic process
Parent terms: is a ribose phosphate biosynthetic process; is a 5-phosphoribose 1-diphosphate metabolic process
Aspect: biological process
Evidence codes: IBA biological aspect of ancestor; IEA electronic annotation

Genes annotated directly (5):
- PRPS2 (phosphoribosyl pyrophosphate synthetase 2): involved in, IBA; IEA
- PRPS1L1 (phosphoribosyl pyrophosphate synthetase 1 like 1): involved in, IBA; IEA
- PRPSAP1 (phosphoribosyl pyrophosphate synthetase associated protein 1): involved in, IBA
- PRPSAP2 (phosphoribosyl pyrophosphate synthetase associated protein 2): involved in, IBA
- PRPS1 (phosphoribosyl pyrophosphate synthetase 1): involved in, IBA; IEA
